Organism: Homo sapiens
Source: Harmonizome dataset GeneRIF Biological Term Annotations
Set type: biological term
Association: gene-biological term associations from literature-supported statements describing functions of genes
Measurement: association by literature curation

Genes (16):
MUC5B, IL12A, CFTR, DEFB4A, BPIFA1, DEFB1, CXCL8, LTC4S, SOD1, F2RL1, NR3C1, IL12B, PTGS2, RELA, CAMP, NFKB1

Gene list: sinusitis
A paranasal sinus disease involving inflammation of the paranasal sinuses resulting from bacterial, fungal, viral infection, allergic or autoimmune issues. Symptoms can include fever, weakness, fatigue, cough and congestion. There may also be mucus drainage in the back of the throat, called postnasal drip. (Human Disease Ontology, DOID_0050127)
